GO term: GDP-mannose biosynthetic process
Species: Canis lupus familiaris
Database: Gene Ontology annotations
Description: The chemical reactions and pathways resulting in the formation of GDP-mannose, a substance composed of mannose in glycosidic linkage with guanosine diphosphate.
Identifier: GO:0009298
Synonyms: GDP-mannose anabolism; GDP-mannose biosynthesis; GDP-mannose formation; GDP-mannose synthesis
Parent terms: is a nucleotide-sugar biosynthetic process; is a GDP-mannose metabolic process
Aspect: biological process
Evidence codes: IBA biological aspect of ancestor; IEA electronic annotation

Genes annotated directly (2):
- GMPPB (GDP-mannose pyrophosphorylase B): involved in, IEA; IBA
- MPI (mannose phosphate isomerase): involved in, IEA; IBA

Genes annotated directly: involved in, IEA (4):
- HK1 (hexokinase 1)
- PMM1 (phosphomannomutase 1)
- PMM2 (phosphomannomutase 2)
- GMPPA (GDP-mannose pyrophosphorylase A)
